Set: hsa-miR-517c
Species: Homo sapiens
Database: Harmonizome dataset TargetScan Predicted Nonconserved microRNA Targets
Link: http://www.targetscan.org/cgi-bin/targetscan/vert_70/targetscan.cgi?mirg=hsa-miR-517c
Set type: microRNA
Association: target gene-microRNA associations predicted using nonconserved miRNA seed sequences
Measurement: association by computational motif search

Genes (44):
MYH4, NUP42, OLFM3, AREG, CLIC4, HPGDS, LDLR, SLC46A2, TARS3, FFAR2, ALCAM, PRTG, SNX18, NPHS2, TRPA1, ADAM9, ANKRD29, NR1D2, ALPK3, CACNG4, NUGGC, SEMA5B, ERICH3, RPRD1B, VSIR,
PTGES, C5orf63, WDR45B, SDR16C5, SH3TC2, DGKH, ENPP6, CCDC89, HFE, DENND1B, ST3GAL1, TOMM5, ARHGAP42, ABI3BP, KCTD14, NDUFC2-KCTD14, CDKN1C, DYM, GK5
